Organism: Macaca mulatta
Source: Gene Ontology annotations
Aspect: biological process
Evidence codes: IEA electronic annotation

Genes annotated directly: involved in, IEA (4):
- ITGA2 (integrin subunit alpha 2)
- ANKS1A (ankyrin repeat and sterile alpha motif domain containing 1A)
- EPHA8 (EPH receptor A8)
- ITGA11 (integrin subunit alpha 11)

Further genes annotated to more specific terms (4):
- P2RY12 (purinergic receptor P2Y12)
- PTPRC (protein tyrosine phosphatase receptor type C)
- ROBO1 (roundabout guidance receptor 1)
- SLIT2 (slit guidance ligand 2)

GO term: substrate-dependent cell migration
The orderly movement of a cell from one site to another along a substrate such as the extracellular matrix; the migrating cell forms a protrusion that attaches to the substrate.
Identifier: GO:0006929
Synonyms: substrate-bound cell migration
Parent terms: is a cell migration
Child terms with annotated genes: substrate-dependent cell migration, cell extension (1); negative regulation of cell adhesion involved in substrate-bound cell migration (1); substrate-dependent cerebral cortex tangential migration (2)
